hsa-miR-373-3p
Homo sapiens, DIANA-TarBase v9

Targets supported by Luciferase Reporter Assay (6):
VEGFA, BTG1, MTOR, LEFTY1, SIRT1, DKK1

Targets supported by Luciferase Reporter Assay, Microarrays (2):
- LATS2 (large tumor suppressor kinase 2)
- TGFBR2 (transforming growth factor beta receptor 2)

Targets supported by Microarrays (165):
GALNT14, TMEM267, ACOT12, DSG4, TRPS1, BTN3A2, KCNE3, KDM1B, HERC6, ASMT, RTP4, CREG2, ZNF226, SAMD9L, GUCY2D, COXFA4L3, ITPR2, OAS2, HSH2D, RPA4, NMI, ROBO4, TNFAIP1, SPINK1, NEFH,
SCTR, CNTFR, CMPK2, PITX2, TGFBI, RNF149, IFIT2, NIN, GNPDA2, GJB7, IFI16, TMEM64, GKN1, GSTM1, NEURL3, GLTP, IDO1, SLC18A3, MAP1B, CYBRD1, LHX5, SLC15A3, BDKRB1, IL15, PIK3R3,
KLHL12, RPIA, IL4I1, IFIH1, CNN1, ANKRD30A, GPR68, HSPA14, DYRK4, KIF23, SIGLEC6, ARHGEF3, INSIG2, PLAC1, CABP7, FAM13B, SYNC, IRF2, PTGS2, NINJ2, GBP3, STX11, IFIT1, PHC2, DAZAP2,
TFAP4, CASP1, SEMA3C, MKRN1, ARL13B, CFL2, SLC45A2, C9orf78, IFI44L, CD83, DRAM1, TSEN34, PABPC1L2B, NEK10, CXCL8, IL6, LCOR, DDX60, RSAD2, ADAM9, LIN52, CD24P4, FITM2, CATSPERD, ZNF25,
TVP23B, MICA, GBP5, EAF2, RELL1, SLC60A2, MX2, IFI44, YBX2, TCEAL1, LUC7L2, HERPUD1, TTC8, VEPH1, CALB1, SLC25A23, ANGPTL4, BAZ1A, LAMP3, BST2, TBC1D2, RNASE4, PRC1, SLC35F6, NCF2,
OAS1, PCDHGA9, GPSM2, KRTAP4-4, MAP9, TMEM14A, AKR1C4, RELA, CXCL2, IRF9, ANGPTL5, TUSC2, NEBL, ATL1, TET2, PCDHB14, USP12, BTG4, KLHL8, FYCO1, NLGN1, MX1, RAB32, KRTAP4-5, NIPSNAP2,
RGS9BP, GALNT3, LHFPL3, HMOX1, IFI27, IFITM1, SEC23A, EPS8, JAKMIP1, CMPK1, ZNF788P, DDO, NUP58, MYBL1, ANKRD29

Targets supported by Microarrays, PAR-CLIP (4):
STK4, ZHX1, LMNB1, CENPF

Targets supported by PAR-CLIP (149):
- ZNF460 (zinc finger protein 460)
- PAPOLA (poly(A) polymerase alpha)
- RHOBTB1 (Rho related BTB domain containing 1)
- ASF1B (anti-silencing function 1B histone chaperone)
- RAP1A (RAP1A, member of RAS oncogene family)
- SF3B2 (splicing factor 3b subunit 2)
- JKAMP (JNK1/MAPK8 associated membrane protein)
- DDIT4 (DNA damage inducible transcript 4)
- CNIH4 (cornichon family member 4)
- PITPNB (phosphatidylinositol transfer protein beta)
- CKAP4 (cytoskeleton associated protein 4)
- ATF1 (activating transcription factor 1)
- EPAS1 (endothelial PAS domain protein 1)
- DENND4B (DENN domain containing 4B)
- ZIC5 (Zic family zinc finger 5)
- SDC4 (syndecan 4)
- ZKSCAN1 (zinc finger with KRAB and SCAN domains 1)
- TOMM70 (translocase of outer mitochondrial membrane 70)
- NHSL3 (NHS like 3)
- EPS15L1 (epidermal growth factor receptor pathway substrate 15 like 1)
- CDK6 (cyclin dependent kinase 6)
- LAMA3 (laminin subunit alpha 3)
- MAP3K21 (mitogen-activated protein kinase kinase kinase 21)
- FZD8 (frizzled class receptor 8)
- TM9SF3 (transmembrane 9 superfamily member 3)
- CCDC47 (coiled-coil domain containing 47)
- FOSL2 (FOS like 2, AP-1 transcription factor subunit)
- GRSF1 (G-rich RNA sequence binding factor 1)
- TNRC6A (trinucleotide repeat containing adaptor 6A)
- MRPL19 (mitochondrial ribosomal protein L19)
- CLDN12 (claudin 12)
- CERS2 (ceramide synthase 2)
- DROSHA (drosha ribonuclease III)
- OSBPL10 (oxysterol binding protein like 10)
- ARID4B (AT-rich interaction domain 4B)
- G3BP2 (G3BP stress granule assembly factor 2)
- ZNF609 (zinc finger protein 609)
- FBXL4 (F-box and leucine rich repeat protein 4)
- SCP2 (sterol carrier protein 2)
- GIGYF1 (GRB10 interacting GYF protein 1)
- ASPH (aspartate beta-hydroxylase)
- CDK12 (cyclin dependent kinase 12)
- CDCA7 (cell division cycle associated 7)
- NRP1 (neuropilin 1)
- RBM12B (RNA binding motif protein 12B)
- SLC7A5 (solute carrier family 7 member 5)
- TRUB1 (TruB pseudouridine synthase family member 1)
- CCDC6 (coiled-coil domain containing 6)
- GAN (gigaxonin)
- MYLIP (myosin regulatory light chain interacting protein)
- RASSF1 (Ras association domain family member 1)
- KMT2A (lysine methyltransferase 2A)
- TARS1 (threonyl-tRNA synthetase 1)
- HSPB1 (heat shock protein family B (small) member 1)
- ZBTB20 (zinc finger and BTB domain containing 20)
- SRRM2 (serine/arginine repetitive matrix 2)
- SUPT20H (SPT20 homolog, SAGA complex component)
- RPL5 (ribosomal protein L5)
- CXCL5 (C-X-C motif chemokine ligand 5)
- TPGS2 (tubulin polyglutamylase complex subunit 2)
- EXPH5 (exophilin 5)
- ACTB (actin beta)
- QSER1 (glutamine and serine rich 1)
- WWTR1 (WW domain containing transcription regulator 1)
- HYOU1 (hypoxia up-regulated 1)
- RPS4X (ribosomal protein S4 X-linked)
- CLIP4 (CAP-Gly domain containing linker protein family member 4)
- MDM2 (MDM2 proto-oncogene)
- KCTD10 (potassium channel tetramerization domain containing 10)
- EFCAB14 (EF-hand calcium binding domain 14)
- PPP6R3 (protein phosphatase 6 regulatory subunit 3)
- RRM2B (ribonucleotide reductase regulatory TP53 inducible subunit M2B)
- COL9A2 (collagen type IX alpha 2 chain)
- ZBTB2 (zinc finger and BTB domain containing 2)
- ZNF431 (zinc finger protein 431)
- SIPA1L3 (signal induced proliferation associated 1 like 3)
- EIF3A (eukaryotic translation initiation factor 3 subunit A)
- ZFP36L2 (ZFP36 like 2 zinc finger CCCH-type)
- ATP6V0D1 (ATPase H+ transporting V0 subunit d1)
- TUBA1B (tubulin alpha 1b)
- HSP90AA1 (heat shock protein 90 alpha family class A member 1)
- SACK1H (scaffolding CK1 anchoring protein H)
- RHBDF1 (rhomboid 5 homolog 1)
- RAB6A (RAB6A, member RAS oncogene family)
- POLQ (DNA polymerase theta)
- RNF213 (ring finger protein 213)
- ZNF254 (zinc finger protein 254)
- TRIB1 (tribbles pseudokinase 1)
- ZFC3H1 (zinc finger C3H1-type containing)
- LOC128125822 (uncharacterized LOC128125822)
- DUSP4 (dual specificity phosphatase 4)
- MAPK8 (mitogen-activated protein kinase 8)
- TUBA1A (tubulin alpha 1a)
- ACACA (acetyl-CoA carboxylase alpha)
- PKN2 (protein kinase N2)
- MAPK6 (mitogen-activated protein kinase 6)
- ZFP91 (ZFP91 zinc finger protein, atypical E3 ubiquitin ligase)
- LGALS1 (galectin 1)
- SLC38A7 (solute carrier family 38 member 7)
- METTL13 (methyltransferase 13, eEF1A N-terminus and K55)
- RNF31 (ring finger protein 31)
- ASXL2 (ASXL transcriptional regulator 2)
- PXN (paxillin)
- ANKRD17 (ankyrin repeat domain 17)
- TXNIP (thioredoxin interacting protein)
- ZC3H12C (zinc finger CCCH-type containing 12C)
- PEDS1 (plasmanylethanolamine desaturase 1)
- EGR1 (early growth response 1)
- ABHD2 (abhydrolase domain containing 2, acylglycerol lipase)
- ANLN (anillin, actin binding protein)
- CRKL (CRK like proto-oncogene, adaptor protein)
- RAD21 (RAD21 cohesin complex component)
- PEX26 (peroxisomal biogenesis factor 26)
- MED31 (mediator complex subunit 31)
- CENPO (centromere protein O)
- CTSA (cathepsin A)
- RPL22 (ribosomal protein L22)
- PEG10 (paternally expressed 10)
- CCNE1 (cyclin E1)
- PANK1 (pantothenate kinase 1)
- CAPZA1 (capping actin protein of muscle Z-line subunit alpha 1)
- ATP6V1C1 (ATPase H+ transporting V1 subunit C1)
- IQCE (IQ motif containing E)
- CRK (CRK proto-oncogene, adaptor protein)
- S1PR3 (sphingosine-1-phosphate receptor 3)
- ADNP (activity dependent neuroprotector homeobox)
- DAZAP1 (DAZ associated protein 1)
- DNTTIP2 (deoxynucleotidyltransferase terminal interacting protein 2)
- ANKRD13D (ankyrin repeat domain 13D)
- IFI30 (IFI30 lysosomal thiol reductase)
- SKA2 (spindle and kinetochore associated complex subunit 2)
- ARHGEF18 (Rho/Rac guanine nucleotide exchange factor 18)
- STARD13 (StAR related lipid transfer domain containing 13)
- PMPCB (peptidase, mitochondrial processing subunit beta)
- USP36 (ubiquitin specific peptidase 36)
- ITPK1 (inositol-tetrakisphosphate 1-kinase)
- SOS1 (SOS Ras/Rac guanine nucleotide exchange factor 1)
- BORCS7 (BLOC-1 related complex subunit 7)
- FLNB (filamin B)
- DBN1 (drebrin 1)
- GULP1 (GULP PTB domain containing engulfment adaptor 1)
- BRD4 (bromodomain containing 4)
- NOC2L (NOC2 like nucleolar associated transcriptional repressor)
- RASAL2 (RAS protein activator like 2)
- MARVELD1 (MARVEL domain containing 1)
- CSNK2A1 (casein kinase 2 alpha 1)
- EIF3M (eukaryotic translation initiation factor 3 subunit M)
- DDX6 (DEAD-box helicase 6)
- MGAT4B (alpha-1,3-mannosyl-glycoprotein 4-beta-N-acetylglucosaminyltransferase B)
